mv Endothelial cells
Homo sapiens, xCell

Signature 1 from ENCODE (166):
ABCB9 ACTR1A ACVRL1 ANGPT2 ARHGEF15 ATXN2L BANF1 BCL10 BFAR CAV2 CCNG1 CD34 CETP CHST12 CIAO2B CIAPIN1 CISD1 CLDN5 CLEC1A CLPP CNIH4 COPS6 COX4I1 COX7A2L CSNK2A2
DCTN2 DCTPP1 DDA1 DEF8 DHX38 DIPK2B DNPEP DYNC1LI2 DYRK1B ECHS1 EDC3 EDC4 EI24 EIF2B2 EMCN EXD2 F11R FAM124B FDPS FLT4 FN3K FRMD8 FTSJ3 GEMIN7 GFOD2
GIPC1 GIT1 GJA4 GMPR2 GOLGA3 GOT2 GPKOW GTF3C5 HADHA HCFC1 HCRTR1 HDHD5 HOXD3 HTATIP2 HYAL2 IFT25 ILF2 INPP5E INTS11 ITGA9 KANK3 KCTD2 KDR KEAP1 LGALS1
LMBR1L LYPLA1 LYPLA2 LYVE1 MAPK12 MAPK3 MBTPS1 MED16 METTL3 MMRN2 MMS19 MRPL15 MRPL9 MRPS16 MRPS28 MTCH1 MTCH2 MTG1 MTMR2 MYCT1 N4BP3 NDUFB11 NOTCH4 NOVA2 NUBP2
PABPC4 PCDH12 PCGF3 PIAS4 PLXNB3 PPM1F PRKD2 PRPSAP1 PSMB7 PSMC5 PSMD8 RAB35 RALA RALY RAMP3 RANGAP1 RGS11 RHOC RIPOR1 RNF25 RNPS1 ROBO4 RRAS2 SAMD14 SCARF1
SELE SEMA6B SH3GL1 SLC24A1 SLC25A6 SMARCD1 SMARCE1 SNAPC4 SNTB2 SOX18 SPATS2 STAB1 STK25 STRAP SUMO3 SUN1 TAOK2 TARBP2 TBX1 TEK TIE1 TMEM115 TNFSF18 TPM3 TSPO
TTLL5 TUSC2 TUT1 TXNDC9 UBAP2 UBE2E1 UFD1 URM1 VAMP3 VWF WDR13 YWHAE ZC3H7B ZDHHC24 ZNF205 ZNF282

Signature 2 from ENCODE (182):
ABCB9, ABCD4, ACTR1A, ACVRL1, AHDC1, ANGPT2, ARHGEF15, ATF7, ATP1B3, BFAR, BYSL, CAV2, CCDC90B, CD34, CDC27, CETP, CHST12, CIAO2B, CIAPIN1, CISD1, CLDN5, CLEC1A, CLIC1, CLPP, CNIH4,
COPA, COPS6, COX4I1, COX7A2L, CSNK2A2, DCAF7, DCTN2, DEF8, DHX38, DIPK2B, DYNC1LI2, DYRK1B, EDC3, EDC4, EIF2B2, EIF3K, EIF4E2, ELOVL1, EMCN, ENOPH1, EXD2, EXOC7, F11R, FAM124B, FAM174C,
FBXO22, FDPS, FLT4, FN3K, FRMD8, FRS3, FTSJ3, GDI2, GEMIN7, GIPC1, GIT1, GMPR2, GOT2, GPKOW, GPN2, GSDMD, GYG1, HCFC1, HCRTR1, HDHD5, HOXD3, HTATIP2, HYAL2, IFT25, ILF2,
INPP5E, INPP5K, INTS11, KANK3, KAT5, KCTD2, KDR, KEAP1, LAMP1, LGALS1, LMBR1L, LYPLA1, LYVE1, MAPK12, MAPK3, MBTPS1, METTL3, MMRN2, MOSPD3, MRPL15, MRPS16, MRPS28, MTCH1, MTCH2, MTHFR,
MTMR2, MUL1, MYCT1, MYL6, N4BP3, NAP1L4, NDUFB11, NDUFC2, NOTCH4, NOVA2, PABPC4, PCDH12, PCGF3, PGLS, PIAS4, PLD2, PLXNB3, POLR2F, PRKD2, PRPSAP1, PSMB7, PSMC5, RAB35, RALA, RAMP3,
RANGAP1, RHOC, RIPOR1, ROBO4, RPL4, RPN2, RRAS2, SAMD14, SCARF1, SELE, SENP5, SH3GL1, SIN3B, SLC24A1, SLC25A6, SMARCD1, SMARCE1, SNAPC4, SNTB2, SOX18, SPATS2, SSBP1, STK25, STRAP, STX12,
TACO1, TAOK2, TARBP2, TBC1D10B, TBX1, TEK, THAP4, TIAL1, TIE1, TIPRL, TMEM115, TMEM39B, TNFSF18, TOR1AIP2, TPM3, TSPO, TTLL5, TUSC2, TXNDC9, TXNL1, UBAP2, UBIAD1, UBXN1, UFD1, URM1,
WDR13, YWHAE, ZC3H7B, ZDHHC24, ZFPL1, ZNF282, ZWILCH

Signature 3 from ENCODE (134):
ABCB9, ACVRL1, ANGPT2, ARHGEF15, ATXN2L, BCL10, BFAR, CAV2, CD34, CETP, CHST12, CIAPIN1, CISD1, CLDN5, CLEC1A, CLPP, COPS6, COX4I1, CSNK2A2, DCTPP1, DDA1, DIPK2B, DYNC1LI2, DYRK1B, EDC3,
EDC4, EI24, EIF2B2, EMCN, F11R, FAM124B, FDPS, FLT4, FN3K, FRMD8, FTSJ3, GEMIN7, GFOD2, GIPC1, GIT1, GJA4, GMPR2, GOLGA3, GOT2, GTF3C5, HADHA, HCFC1, HCRTR1, HDHD5, HOXD3,
HTATIP2, HYAL2, IFT25, ILF2, INTS11, ITGA9, KANK3, KCTD2, KDR, KEAP1, LGALS1, LMBR1L, LYPLA1, LYPLA2, LYVE1, MAPK12, MAPK3, MED16, METTL3, MMRN2, MRPL15, MRPL9, MRPS16, MRPS28, MTCH1,
MTCH2, MTG1, MYCT1, N4BP3, NDUFB11, NOTCH4, NOVA2, PCDH12, PCGF3, PLXNB3, PPM1F, PRKD2, PRPSAP1, PSMB7, PSMC5, RAB35, RALA, RALY, RAMP3, RANGAP1, RGS11, RHOC, RIPOR1, ROBO4, RRAS2,
SAMD14, SELE, SEMA6B, SH3GL1, SLC24A1, SLC25A6, SMARCD1, SMARCE1, SNAPC4, SNTB2, SOX18, SPATS2, STAB1, STK25, STRAP, SUMO3, TAOK2, TARBP2, TBX1, TEK, TIE1, TMEM115, TNFSF18, TPM3, TTLL5,
TUSC2, TUT1, UFD1, URM1, VWF, WDR13, ZC3H7B, ZNF205, ZNF282

Signature 1 from FANTOM (100):
ACE ACVRL1 ANGPT2 ANO2 ARHGEF15 ART4 ARVCF ATF6 ATP6V0E1 BCL10 BMX CALM1 CASP10 CAV1 CD34 CD9 CD93 CDK9 CEACAM21 CETP CLDN5 CLEC1A CSF2RB CTNNA1 DIPK2B
ELK4 EMCN ENTPD1 ERG ERH FAM124B FLOT2 FLT1 FLT4 GABPB1 GFOD2 GIMAP4 GIMAP6 HDAC1 HERC1 HOXD3 HTATIP2 HTR1B HYAL2 IL3RA KANK3 KDR KIF17 LMBR1L LRRFIP1
LSG1 LYL1 LYVE1 MAP3K3 MAT2B MGAT5 MMRN1 MMRN2 MYCT1 MYL12A N4BP3 NCK1 NECAP2 NOTCH4 NOVA2 PCDH12 PDCL PIK3CG PLCG1 PLVAP PNP PPM1F PRPSAP1 RALA RALB
RAMP3 RASIP1 RNF34 ROBO4 SCARF1 SELE SEMA6B SEMA6C SOX18 SPTBN5 STAB1 TAL1 TAOK2 TBX1 TDRD7 TEK TFEC TIE1 TMEM109 TMEM39B TNFSF18 TSPAN13 UFD1 VWF ZNF22

Signature 2 from FANTOM (59):
- CETP (cholesteryl ester transfer protein)
- TBX1 (T-box transcription factor 1)
- RASIP1 (Ras interacting protein 1)
- SEMA6B (semaphorin 6B)
- ENTPD1 (ectonucleoside triphosphate diphosphohydrolase 1)
- FLT1 (fms related receptor tyrosine kinase 1)
- SOX18 (SRY-box transcription factor 18)
- PCDH12 (protocadherin 12)
- ARHGEF15 (Rho guanine nucleotide exchange factor 15)
- KANK3 (KN motif and ankyrin repeat domains 3)
- VWF (von Willebrand factor)
- ACVRL1 (activin A receptor like type 1)
- CASP10 (caspase 10)
- ATF6 (activating transcription factor 6)
- IL3RA (interleukin 3 receptor subunit alpha)
- HTR1B (5-hydroxytryptamine receptor 1B)
- CD93 (CD93 molecule)
- CLEC1A (C-type lectin domain family 1 member A)
- TAOK2 (TAO kinase 2)
- ANGPT2 (angiopoietin 2)
- FLT4 (fms related receptor tyrosine kinase 4)
- CLDN5 (claudin 5)
- LYL1 (LYL1 basic helix-loop-helix family member)
- TIE1 (tyrosine kinase with immunoglobulin like and EGF like domains 1)
- MAP3K3 (mitogen-activated protein kinase kinase kinase 3)
- GIMAP6 (GTPase, IMAP family member 6)
- CD34 (CD34 molecule)
- HYAL2 (hyaluronidase 2)
- DIPK2B (divergent protein kinase domain 2B)
- TNFSF18 (TNF superfamily member 18)
- STAB1 (stabilin 1)
- TAL1 (TAL bHLH transcription factor 1, erythroid differentiation factor)
- BMX (BMX non-receptor tyrosine kinase)
- MMRN1 (multimerin 1)
- SCARF1 (scavenger receptor class F member 1)
- LYVE1 (lymphatic vessel endothelial hyaluronan receptor 1)
- FAM124B (family with sequence similarity 124 member B)
- ROBO4 (roundabout guidance receptor 4)
- N4BP3 (NEDD4 binding protein 3)
- NPR1 (natriuretic peptide receptor 1)
- NOTCH4 (notch receptor 4)
- KDR (kinase insert domain receptor)
- ACE (angiotensin I converting enzyme)
- PPM1F (protein phosphatase, Mg2+/Mn2+ dependent 1F)
- RAMP3 (receptor activity modifying protein 3)
- CD9 (CD9 molecule)
- CSF2RB (colony stimulating factor 2 receptor subunit beta)
- GIMAP4 (GTPase, IMAP family member 4)
- CAV1 (caveolin 1)
- MMRN2 (multimerin 2)
- PNP (purine nucleoside phosphorylase)
- MYCT1 (MYC target 1)
- KIF17 (kinesin family member 17)
- EMCN (endomucin)
- ANO2 (anoctamin 2)
- TFEC (transcription factor EC)
- ARVCF (ARVCF delta catenin family member)
- ERG (ETS transcription factor ERG)
- TEK (TEK receptor tyrosine kinase)

Signature 3 from FANTOM (115):
TRPC4AP, POLR2J, KCNAB1, GANAB, CAPN11, TRAPPC3, ATP2B3, B3GALT5, ECD, ARF1, PMPCA, FAM107A, TJP1, GLRX3, ACTG1, NOC2L, CD34, YKT6, PCGF3, ADRA1B, GJA4, TAF12, LYPLA2, GPR4, CLPP,
SPTBN5, TMEM115, PITPNB, UFD1, SEMA6B, RALA, LYZL6, USP5, PSMD10, STRAP, FNDC8, ACTL7A, SNTG2, P4HB, DCTN5, MIF, MYL6, VWF, PTTG1IP, MAPK3, PWP1, COPS6, CHCHD2, EIF2B2, NUP188,
YIF1B, PRND, CPA1, MAGEB1, PPP2R1A, SLC6A7, NEDD8, BMX, ARL2BP, PPP2R2A, CLDN14, TUSC2, ARPC1A, SAE1, MTCH1, MIP, RHOC, CTNNA1, FAM124B, PCDH12, ANXA2, UNC45A, RHOA, SEPTIN2, AURKAIP1,
VPS35L, DDX56, PSMD1, CAV1, FOXD3, PLS3, MED20, DLST, PCDHA6, DAD1, DYNC1H1, ABCF2, MRPL17, CD93, ACTR1A, AKAP4, CCKAR, NCBP2, HSP90AB1, NOTCH4, RCN2, CLTA, AP2M1, CDC37, DNAJC7,
OXA1L, HSPA4, POM121L2, SEC61A1, EIF4G1, TAOK2, CLDN5, CLEC4M, COMMD4, CZIB, LRRC3, MMRN2, PSMB7, FOXC2, TMED9

Signature 1 from HPCA (17):
- ACVRL1 (activin A receptor like type 1)
- ARHGEF15 (Rho guanine nucleotide exchange factor 15)
- CETP (cholesteryl ester transfer protein)
- CLDN5 (claudin 5)
- CLEC1A (C-type lectin domain family 1 member A)
- DIPK2B (divergent protein kinase domain 2B)
- EIF2B2 (eukaryotic translation initiation factor 2B subunit beta)
- HYAL2 (hyaluronidase 2)
- KANK3 (KN motif and ankyrin repeat domains 3)
- LYVE1 (lymphatic vessel endothelial hyaluronan receptor 1)
- MMRN2 (multimerin 2)
- RANGAP1 (Ran GTPase activating protein 1)
- ROBO4 (roundabout guidance receptor 4)
- SELE (selectin E)
- TIE1 (tyrosine kinase with immunoglobulin like and EGF like domains 1)
- TNFSF18 (TNF superfamily member 18)
- VWF (von Willebrand factor)

Signature 2 from HPCA (29):
CETP, TUT1, TNFSF18, KDR, HYAL2, KANK3, TEK, TIE1, MYCT1, ARHGEF15, PCDH12, CLDN5, RALA, FLT4, CLEC1A, DIPK2B, TPM3, NOVA2, RIPOR1, VWF, SOX18, EIF2B2, LYVE1, ROBO4, HCRTR1,
ACVRL1, SELE, MMRN2, RANGAP1

Signature 3 from HPCA (20):
ACVRL1, ARHGEF15, CETP, CLDN5, CLEC1A, DIPK2B, EIF2B2, FLT4, HYAL2, KANK3, LYVE1, MMRN2, RANGAP1, ROBO4, SELE, SOX18, TIE1, TNFSF18, TUT1, VWF
